L-serine catabolic process
Drosophila melanogaster, Gene Ontology annotations

The chemical reactions and pathways resulting in the breakdown of L-serine.

Identifier: GO:0006565
Synonyms: L-serine breakdown; L-serine catabolism; L-serine degradation
Parent terms: is a L-serine metabolic process; is a amino acid catabolic process; is a proteinogenic amino acid catabolic process
Aspect: biological process
Evidence codes: IBA biological aspect of ancestor; IMP mutant phenotype

Genes annotated directly (2):
- Srr (Serine racemase): involved in, IMP PMID:29915051; IBA
- Shmt (Serine hydroxymethyl transferase): involved in, IMP PMID:28515048
